Set: MYD88
Species: Homo sapiens
Database: Harmonizome dataset Pathway Commons Protein-Protein Interactions
Description: myeloid differentiation primary response 88. This gene encodes a cytosolic adapter protein that plays a central role in the innate and adaptive immune response. This protein functions as an essential signal transducer in the interleukin-1 and Toll-like receptor signaling pathways. These pathways regulate that activation of numerous proinflammatory genes. The encoded protein consists of an N-terminal death domain and a C-terminal Toll-interleukin1 receptor domain. Patients with defects in this gene have an increased susceptibility to pyogenic bacterial infections. Alternate splicing results in multiple transcript variants. [provided by RefSeq, Feb 2010] (NCBI Entrez Gene Database, 4615)
Link: http://www.ncbi.nlm.nih.gov/gene/4615
Set type: interacting protein
Association: protein-protein associations from low-throughput or high-throughput protein-protein interaction data
Measurement: association by data aggregation

Genes (83):
- BST2 (bone marrow stromal cell antigen 2)
- BTK (Bruton tyrosine kinase)
- CAMLG (calcium modulating ligand)
- CBLB (Cbl proto-oncogene B)
- CD14 (CD14 molecule)
- CD93 (CD93 molecule)
- CHUK (component of inhibitor of nuclear factor kappa B kinase complex)
- CISH (cytokine inducible SH2 containing protein)
- CYTH2 (cytohesin 2)
- DOCK8 (dedicator of cytokinesis 8)
- FADD (Fas associated via death domain)
- FLII (FLII actin remodeling protein)
- HDAC6 (histone deacetylase 6)
- IKBKB (inhibitor of nuclear factor kappa B kinase subunit beta)
- IKBKE (inhibitor of nuclear factor kappa B kinase subunit epsilon)
- IKBKG (inhibitor of nuclear factor kappa B kinase regulatory subunit gamma)
- IL1R1 (interleukin 1 receptor type 1)
- IL1RAP (interleukin 1 receptor accessory protein)
- IL33R (interleukin 33 receptor)
- IRAK1 (interleukin 1 receptor associated kinase 1)
- IRAK2 (interleukin 1 receptor associated kinase 2)
- IRAK3 (interleukin 1 receptor associated kinase 3)
- IRAK4 (interleukin 1 receptor associated kinase 4)
- IRF4 (interferon regulatory factor 4)
- IRF5 (interferon regulatory factor 5)
- IRF7 (interferon regulatory factor 7)
- LRRFIP1 (LRR binding FLII interacting protein 1)
- LRRFIP2 (LRR binding FLII interacting protein 2)
- LY96 (lymphocyte antigen 96)
- MAL (mal, T cell differentiation protein (MAL blood group))
- MAP2K4 (mitogen-activated protein kinase kinase 4)
- MAP3K7 (mitogen-activated protein kinase kinase kinase 7)
- MBIP (MAP3K12 binding inhibitory protein 1)
- MDM2 (MDM2 proto-oncogene)
- NFKB1 (nuclear factor kappa B subunit 1)
- NFKB2 (nuclear factor kappa B subunit 2)
- NGF (nerve growth factor)
- NGFR (nerve growth factor receptor)
- PELI1 (pellino E3 ubiquitin protein ligase 1)
- PELI2 (pellino E3 ubiquitin protein ligase family member 2)
- PFKL (phosphofructokinase, liver type)
- POLR1C (RNA polymerase I and III subunit C)
- PRDX1 (peroxiredoxin 1)
- PTK2B (protein tyrosine kinase 2 beta)
- RAC1 (Rac family small GTPase 1)
- RELA (RELA proto-oncogene, NF-kB subunit)
- RIPK2 (receptor interacting serine/threonine kinase 2)
- SARM1 (sterile alpha and TIR motif containing 1)
- SASH1 (SAM and SH3 domain containing 1)
- SIAH1 (siah E3 ubiquitin protein ligase 1)
- SIAH2 (siah E3 ubiquitin protein ligase 2)
- SIGIRR (single Ig and TIR domain containing)
- SMAD3 (SMAD family member 3)
- SMAD6 (SMAD family member 6)
- SMURF1 (SMAD specific E3 ubiquitin protein ligase 1)
- SOCS1 (suppressor of cytokine signaling 1)
- SPOP (speckle type BTB/POZ protein)
- SQSTM1 (sequestosome 1)
- STAP2 (signal transducing adaptor family member 2)
- SYK (spleen associated tyrosine kinase)
- TAF1 (TATA-box binding protein associated factor 1)
- TICAM1 (TIR domain containing adaptor molecule 1)
- TIRAP (TIR domain containing adaptor protein)
- TLR10 (toll like receptor 10)
- TLR2 (toll like receptor 2)
- TLR3 (toll like receptor 3)
- TLR4 (toll like receptor 4)
- TLR5 (toll like receptor 5)
- TLR6 (toll like receptor 6)
- TLR7 (toll like receptor 7)
- TLR8 (toll like receptor 8)
- TLR9 (toll like receptor 9)
- TNFRSF13B (TNF receptor superfamily member 13B)
- TNIP1 (TNFAIP3 interacting protein 1)
- TRAF2 (TNF receptor associated factor 2)
- TRAF3 (TNF receptor associated factor 3)
- TRAF5 (TNF receptor associated factor 5)
- TRAF6 (TNF receptor associated factor 6)
- TXN (thioredoxin)
- UBC (ubiquitin C)
- UBE2N (ubiquitin conjugating enzyme E2 N)
- UBE2V1 (ubiquitin conjugating enzyme E2 V1)
- USP7 (ubiquitin specific peptidase 7)
